Scleral thickening
Homo sapiens, Human Phenotype Ontology gene annotations

Increased dimension of the sclera in the anterior-posterior axis.

Identifier: HP:0030823
Synonyms: Thick sclera
Parent terms: is a Abnormal sclera morphology

Genes with this phenotype in their diseases (2):
- PRSS56 (serine protease 56): isolated microphthalmia 6 (OMIM:613517)
- MFRP (membrane frizzled-related protein): isolated microphthalmia 5 (OMIM:611040, 4/4)
